# Dopaminergic synapse

Organism: Mus musculus
Source: miEAA, KEGG mature

microRNAs (217):
mmu-miR-1955-3p, mmu-miR-101a-3p, mmu-miR-1907, mmu-miR-1912-3p, mmu-miR-1933-5p, mmu-miR-155-5p, mmu-miR-759, mmu-miR-882, mmu-miR-219a-5p, mmu-miR-17-5p, mmu-miR-29b-1-5p, mmu-miR-692, mmu-miR-199b-3p, mmu-miR-145a-5p, mmu-miR-204-5p, mmu-miR-3572-3p, mmu-miR-301b-3p, mmu-miR-136-5p, mmu-miR-15a-5p, mmu-miR-1971, mmu-miR-5101, mmu-miR-883b-5p, mmu-miR-466e-5p, mmu-miR-466k, mmu-miR-149-5p,
mmu-miR-881-3p, mmu-miR-342-5p, mmu-miR-125b-5p, mmu-miR-10b-5p, mmu-miR-876-5p, mmu-miR-3082-5p, mmu-miR-466a-3p, mmu-miR-342-3p, mmu-miR-182-5p, mmu-miR-34b-5p, mmu-miR-105, mmu-miR-16-5p, mmu-miR-669e-5p, mmu-miR-425-5p, mmu-miR-1896, mmu-miR-1927, mmu-miR-3470b, mmu-miR-140-5p, mmu-miR-669o-5p, mmu-miR-343, mmu-miR-29c-3p, mmu-miR-466d-3p, mmu-miR-20a-5p, mmu-miR-1198-5p, mmu-miR-1187,
mmu-miR-410-3p, mmu-miR-185-5p, mmu-miR-216a-5p, mmu-miR-302a-3p, mmu-miR-146b-5p, mmu-miR-466n-3p, mmu-miR-7b-5p, mmu-miR-124-3p, mmu-miR-3100-3p, mmu-miR-3473d, mmu-miR-291b-5p, mmu-miR-331-3p, mmu-miR-3089-5p, mmu-miR-760-5p, mmu-miR-297b-5p, mmu-miR-344d-3p, mmu-miR-741-3p, mmu-miR-24-3p, mmu-miR-106b-5p, mmu-miR-344-3p, mmu-miR-122-5p, mmu-miR-143-3p, mmu-miR-499-5p, mmu-miR-9-5p, mmu-miR-3473a,
mmu-miR-205-5p, mmu-miR-1941-3p, mmu-miR-125a-5p, mmu-miR-148b-3p, mmu-let-7b-5p, mmu-miR-291a-3p, mmu-miR-511-3p, mmu-miR-298-5p, mmu-miR-199a-5p, mmu-miR-27a-5p, mmu-miR-133a-3p, mmu-miR-875-3p, mmu-miR-129-2-3p, mmu-miR-322-5p, mmu-miR-497a-5p, mmu-miR-542-3p, mmu-miR-15b-5p, mmu-miR-1981-5p, mmu-miR-669c-3p, mmu-miR-592-5p, mmu-miR-3091-3p, mmu-miR-431-5p, mmu-miR-324-3p, mmu-miR-667-3p, mmu-miR-223-3p,
mmu-miR-693-5p, mmu-miR-758-3p, mmu-miR-669n, mmu-miR-669g, mmu-miR-150-5p, mmu-miR-880-3p, mmu-miR-3100-5p, mmu-miR-2861, mmu-miR-1905, mmu-miR-146a-5p, mmu-miR-466l-5p, mmu-miR-466i-3p, mmu-miR-142a-3p, mmu-miR-1190, mmu-miR-694, mmu-miR-153-3p, mmu-miR-363-5p, mmu-miR-190a-5p, mmu-miR-3085-3p, mmu-miR-129-1-3p, mmu-miR-141-3p, mmu-miR-294-3p, mmu-miR-152-3p, mmu-miR-466m-3p, mmu-miR-1192,
mmu-miR-450b-3p, mmu-miR-466f, mmu-miR-195a-5p, mmu-miR-504-5p, mmu-miR-148a-3p, mmu-miR-10a-3p, mmu-miR-3059-5p, mmu-miR-377-3p, mmu-miR-541-5p, mmu-miR-211-5p, mmu-miR-30e-5p, mmu-miR-335-3p, mmu-miR-199a-3p, mmu-miR-674-5p, mmu-miR-669c-5p, mmu-miR-302d-3p, mmu-miR-466g, mmu-miR-466d-5p, mmu-miR-669b-5p, mmu-miR-1b-5p, mmu-miR-3087-3p, mmu-miR-544-5p, mmu-miR-503-5p, mmu-miR-451a, mmu-miR-486a-5p,
mmu-miR-3065-5p, mmu-let-7d-5p, mmu-miR-200c-3p, mmu-miR-467g, mmu-miR-5135, mmu-miR-328-3p, mmu-miR-1199-5p, mmu-miR-466p-5p, mmu-miR-1968-5p, mmu-miR-216b-5p, mmu-miR-466e-3p, mmu-miR-340-5p, mmu-miR-1a-3p, mmu-miR-3086-3p, mmu-miR-19b-3p, mmu-miR-7a-5p, mmu-miR-139-5p, mmu-miR-27b-3p, mmu-miR-297a-5p, mmu-miR-203-3p, mmu-miR-1264-3p, mmu-miR-7a-1-3p, mmu-miR-200b-3p, mmu-miR-362-3p, mmu-miR-466a-5p,
mmu-miR-717, mmu-miR-466i-5p, mmu-miR-134-5p, mmu-miR-5125, mmu-miR-466q, mmu-miR-329-3p, mmu-miR-214-3p, mmu-miR-1195, mmu-miR-5127, mmu-miR-709, mmu-miR-532-3p, mmu-miR-146a-3p, mmu-miR-3064-5p, mmu-miR-26a-5p, mmu-miR-574-5p, mmu-miR-467f, mmu-miR-486b-5p, mmu-miR-3471, mmu-miR-3470a, mmu-miR-3097-3p, mmu-miR-466o-3p, mmu-miR-3110-5p, mmu-miR-339-5p, mmu-miR-181a-5p, mmu-miR-295-3p,
mmu-miR-302b-3p, mmu-miR-297b-3p, mmu-miR-297c-5p, mmu-miR-10a-5p, mmu-miR-362-5p, mmu-miR-495-3p, mmu-miR-291a-5p, mmu-miR-466n-5p, mmu-miR-669m-3p, mmu-miR-466f-3p, mmu-miR-5113, mmu-miR-665-3p, mmu-miR-380-3p, mmu-miR-7a-2-3p, mmu-miR-29b-3p, mmu-miR-344e-3p, mmu-miR-669f-3p
